# choline kinase activity

Organism: Xenopus laevis
Source: Gene Ontology annotations
Aspect: molecular function
Evidence codes: IEA electronic annotation

Catalysis of the reaction: ATP + choline = ADP + choline phosphate + 2 H+.

Genes annotated directly (3):
- chka.L (choline kinase alpha L homeolog): enables, IEA
- chkb.S (choline kinase beta S homeolog): enables, IEA
- chkb.L (choline kinase beta L homeolog): enables, IEA

Identifier: GO:0004103
Parent terms: is a kinase activity; is a phosphotransferase activity, alcohol group as acceptor
